Organism: Mus musculus
Source: Gene Ontology annotations
Aspect: biological process
Evidence codes: IEA electronic annotation; IMP mutant phenotype; ISO sequence orthology; ISS sequence or structural similarity

Genes annotated directly (11):
- Nos3 (nitric oxide synthase 3, endothelial cell): acts upstream of or within, IMP (negatively regulates calcium ion transport) PMID:12074580 | involved in, IEA
- Usp2 (ubiquitin specific peptidase 2): involved in, IMP PMID:26756164
- Inpp5k (inositol polyphosphate 5-phosphatase K): involved in, ISS; IEA; ISO
- Pacsin3 (protein kinase C and casein kinase substrate in neurons 3): involved in, IMP PMID:18174177
- Cav3 (caveolin 3): acts upstream of or within, IMP (negatively regulates calcium ion transport) PMID:21084288; ISO
- Stc1 (stanniocalcin 1): involved in, IEA; ISO
- Ptgs2 (prostaglandin-endoperoxide synthase 2): involved in, ISO
- Nos1 (nitric oxide synthase 1, neuronal): acts upstream of or within, IMP (negatively regulates calcium ion transport) PMID:12074580 | involved in, IEA
- Icam1 (intercellular adhesion molecule 1): involved in, ISO
- Gnao1 (guanine nucleotide binding protein, alpha O): involved in, ISO
- Pln (phospholamban): involved in, IEA; ISO

Further genes annotated to more specific terms (59):
Akt1, Ace, Oprl1, Prkce, Bin1, Ppp3r2, Cav1, Rem1, Cacna1f, Ppp3ca, Spink1, Bcl2, Pkd2, Ntsr1, Hes1, Slc30a1, Cabp1, Trdn, Ppp3cc, Ywhae, Epo, Crhr2, Sln, Hrc, Calm3,
Gsto1, Zfas1, Fcrl5, Ptger3, Fkbp1b, Tgfb2, Mcub, Vdac1, Mrln, Ppp3cb, Ahr, Calm2, Fmr1, Cacnb3, Atp1a2, Sestd1, Arln, Ucp2, Gpr35, Ubqln1, Tlr9, Tgfb1, Pawr, Cbarp, Calca,
Ppp3r1, Calm1, Tmbim6, Erln, Dysf, Ubr3, Eppin, Map3k7, Fbxo11

GO term: negative regulation of calcium ion transport
Any process that stops, prevents, or reduces the frequency, rate or extent of the directed movement of calcium ions into, out of or within a cell, or between cells, by means of some agent such as a transporter or pore.
Identifier: GO:0051926
Synonyms: down regulation of calcium ion transport; down-regulation of calcium ion transport; downregulation of calcium ion transport; negative regulation of calcium transport
Parent terms: is a negative regulation of monoatomic ion transport; is a regulation of calcium ion transport
Regulates: negatively regulates calcium ion transport
Child terms with annotated genes: negative regulation of calcium ion import (13); negative regulation of calcium ion import into sarcoplasmic reticulum (3); negative regulation of calcium ion transmembrane transport (52)
